hemochromatosis
Saccharomyces cerevisiae S288C, Alliance of Genome Resources disease annotations

A metal metabolism disorder characterized by the accumulation of iron in various organs of the body.

Identifier: DOID:2352
Synonyms: bronzed cirrhosis; bronze diabetes; Familial Hemochromatoses; Familial Hemochromatosis; Genetic Hemochromatoses; Genetic Hemochromatosis
Parent terms: is a metal metabolism disorder; is a Iron Overload
Child terms with annotated genes: hemochromatosis type 3 (3)
Evidence codes: IEA electronic annotation

Associated genes (6):
- HEM1 (5-aminolevulinate synthase): implicated via orthology, IEA based on ALAS2 (Hsa)
- HEM2 (porphobilinogen synthase HEM2): implicated via orthology, IEA based on Alad (Rno)
- HMX1 (Hmx1p): implicated via orthology, IEA based on Hmox1 (Mmu)
- TRE1 (Tre1p): implicated via orthology, IEA based on TFR2 (Hsa)
- TRE2 (putative zinc metalloprotease): implicated via orthology, IEA based on TFR2 (Hsa)
- VPS70 (putative zinc metalloprotease): implicated via orthology, IEA based on TFR2 (Hsa)
